Organism: Mus musculus
Source: NCI-Nature Pathway Interaction Database, Enrichment Map gene sets
Note: members projected from human orthologs

Genes (45):
- Arap3 (ArfGAP with RhoGAP domain, ankyrin repeat and PH domain 3)
- Inppl1 (inositol polyphosphate phosphatase-like 1)
- Adap1 (ArfGAP with dual PH domains 1)
- Pik3cg (phosphatidylinositol-4,5-bisphosphate 3-kinase catalytic subunit gamma)
- Zap70 (zeta-chain (TCR) associated protein kinase)
- Lyn (Lyn proto-oncogene, Src family tyrosine kinase)
- Lck (lck proto-oncogene, Src family tyrosine kinase)
- Plcg1 (phospholipase C, gamma 1)
- Dapp1 (dual adaptor for phosphotyrosine and 3-phosphoinositides 1)
- Itk (IL2 inducible T cell kinase)
- Pik3ca (phosphatidylinositol-4,5-bisphosphate 3-kinase catalytic subunit alpha)
- Cyth3 (cytohesin 3)
- Plekha2 (pleckstrin homology domain containing A2)
- Syk (spleen tyrosine kinase)
- Hsp90aa1 (heat shock protein 90, alpha (cytosolic), class A member 1)
- Kras (Kras proto-oncogene, GTPase)
- Fgr (FGR proto-oncogene, Src family tyrosine kinase)
- Plekha1 (pleckstrin homology domain containing A1)
- Src (src proto-oncogene, non-receptor tyrosine kinase)
- Rhoa (ras homolog family member A)
- Arf5 (ARF GTPase 5)
- Plcg2 (phospholipase C, gamma 2)
- Cyth1 (cytohesin 1)
- Inpp5d (inositol polyphosphate-5-phosphatase D)
- Cyth2 (cytohesin 2)
- Hras (Hras proto-oncogene, GTPase)
- Rac1 (Rac family small GTPase 1)
- Blnk (B cell linker)
- Pten (phosphatase and tensin homolog)
- Btk (Bruton agammaglobulinemia tyrosine kinase)
- Arf1 (ARF GTPase 1)
- Yes1 (YES proto-oncogene 1, Src family tyrosine kinase)
- Rap1a (Rap1a member of RAS oncogene family)
- Pik3cb (phosphatidylinositol-4,5-bisphosphate 3-kinase catalytic subunit beta)
- Pik3r6 (phosphoinositide-3-kinase regulatory subunit 6)
- Pik3r1 (phosphoinositide-3-kinase regulatory subunit 1)
- Foxo3 (forkhead box O3)
- Blk (Blk proto-oncogene, Src family tyrosine kinase)
- Sgk1 (serum/glucocorticoid regulated kinase 1)
- Fyn (Fyn proto-oncogene, Src family tyrosine kinase)
- Lat (linker for activation of T cells)
- Pdpk1 (3-phosphoinositide dependent protein kinase 1)
- Nras (Nras proto-oncogene, GTPase)
- Hck (Hck proto-oncogene, Src family tyrosine kinase)
- Arf6 (ARF GTPase 6)

Pathway: Class I PI3K signaling events
